Organism: Homo sapiens
Source: Harmonizome dataset Pathway Commons Protein-Protein Interactions
Set type: interacting protein
Association: protein-protein associations from low-throughput or high-throughput protein-protein interaction data
Measurement: association by data aggregation

Genes (506):
ABR, ACAP2, ACOT11, ACTA1, ACTN4, ADAM10, ADRM1, AGK, AHNAK, AIDA, AKT1S1, AMOT, ANKRD11, ANKRD28, ANKRD44, ANKRD52, ANXA1, ANXA11, ANXA2, ANXA3, ANXA4, ANXA5, ANXA6, ANXA7, ANXA9,
AP1G1, AP1M2, AP2A1, AP2B1, AP3D1, ARAP1, ARCN1, ARF1, ARF4, ARHGAP35, ARHGAP8, ARHGEF10L, ARL1, ARL2, ARL6IP1, ARL8A, ASAH1, ASPSCR1, ATG5, ATG7, ATM, ATP6V0C, ATP6V0D1, ATP6V1A, ATP6V1B2,
ATP6V1C1, ATP6V1C2, ATP6V1D, ATP6V1E1, ATP6V1G1, ATP6V1H, BASP1, BAZ1A, BAZ1B, BCAP29, BCAP31, BCCIP, BET1, BIN1, BLOC1S5, BLOC1S6, CAB39, CACYBP, CADPS2, CALD1, CALR, CANX, CASK, CCDC50, CCND1,
CDC42, CDC42BPB, CDC5L, CDIPT, CDK1, CDK4, CDK5, CENPV, CFL1, CHD3, CHD4, CHMP1A, CHMP1B, CHMP2A, CHMP5, CHP1, CISD2, CKAP5, CLTA, CLTC, CNN2, CNPY3, COG3, COG4, COMMD3,
COPB1, COPB2, COPE, COPG1, COPZ1, CORO1C, CPNE1, CPNE3, CRLF3, CSNK1A1, CSNK2A2, CTNNB1, CTNND1, DBN1, DCTN2, DCTN3, DGKK, DGKQ, DIAPH1, DIDO1, DNM2, DNMBP, DOCK1, DOCK5, DOCK7,
DOCK8, DST, DUSP3, DYNC1H1, DYNC1I2, DYNC1LI2, ECSIT, EHD1, EHD4, EIF2B1, EIF2B2, EIF2B3, EIF2B4, EIF2B5, EIF2D, ELMO3, EPB41L2, EPHA2, EPS8, EPS8L2, EPS8L3, ERGIC1, ERGIC3, ERLIN1, ERLIN2,
EXOC1, EXOC2, EXOC3, EXOC4, EXOC5, EXOC6, EXOC7, EXOC8, FGD4, FLNB, FLOT1, FNBP1L, FRMPD3, GAA, GBF1, GDI2, GIGYF2, GLYR1, GNA11, GNAI1, GNAI2, GNAI3, GNAS, GNB1, GOLIM4,
GOLPH3, GOPC, GOSR1, GOSR2, GPRC5A, GRB2, GRIPAP1, GSK3B, HCFC1, HGS, HLA-C, HOOK1, HSPA1B, HTT, ILKAP, IPCEF1, IPO11, IQGAP1, IQGAP2, IQGAP3, IST1, JAK1, KIF1A, KIF20B, KIF2A,
KIF4A, KIF5B, KIFC1, KLC1, KLC2, KLC4, LAMP1, LATS1, LATS2, LGMN, LGR5, LIMA1, LIN7C, LMO7, LRCH1, LRCH2, LRCH3, LRCH4, LRP10, MAD2L1, MAP2K3, MAP2K4, MAP4K4, MAPK1, MAPK14,
MAPK3, MAPK7, MAPK8, MAPK8IP3, MAPKAPK3, MAPRE1, MARK2, MCM2, MOB1A, MOB1B, MOB2, MOSPD2, MTOR, MVP, MYH9, MYO7B, MYOF, NAPG, NCAPG, NIBAN2, NRAS, NRBP1, NSF, NSMCE3, NUDC,
NUP50, OSBP, OSBPL10, PDCD4, PDCD6, PDCD6IP, PDS5A, PDS5B, PGAM5, PHB1, PHB2, PIK3C2B, PIK3R1, PIN1, PITPNA, PITPNB, PKN2, PLA2G4A, PLA2G4B, PLEC, PLEK2, PLEKHA2, PLEKHA5, PLEKHA7, PLEKHF2,
PLEKHG3, PLEKHH1, PLIN3, PLS1, PPM1A, PPP1CA, PPP1CB, PPP1R7, PPP1R9B, PPP2CA, PPP4R3A, PPP5C, PPP6C, PPP6R1, PPP6R2, PPP6R3, PRAF2, PRKAB1, PRKAG1, PRKAR2A, PRKCD, PRKDC, PSEN1, PTK2, PTP4A1,
PTPN1, PTPN14, RAB10, RAB11B, RAB13, RAB14, RAB17, RAB18, RAB19, RAB1A, RAB21, RAB23, RAB2A, RAB33B, RAB35, RAB3GAP1, RAB43, RAB5A, RAB5B, RAB5C, RAB6A, RAB7A, RAB8A, RAB9A, RABAC1,
RABEP1, RABL3, RABL6, RAC1, RACGAP1, RACK1, RALA, RALB, RAN, RANBP1, RANBP17, RANGAP1, RAP1A, RAP1GDS1, RAP2B, RAPGEF4, RASL11A, RASSF2, RASSF5, RBX1, RHEB, RHOA, RHOT1, RHOT2, RIF1,
RIMS1, RINT1, RMND1, RPS6KA5, RRAS2, RSF1, RSU1, RTN3, SACM1L, SAR1A, SAV1, SCAMP1, SCAMP2, SCAMP3, SCARB2, SCFD1, SCFD2, SCP2, SDF4, SEC22B, SEC23A, SEC31A, SEC61A1, SEC61B, SEL1L,
SEPTIN10, SEPTIN11, SEPTIN14, SEPTIN2, SEPTIN7, SEPTIN8, SEPTIN9, SFT2D3, SGK3, SHB, SIGMAR1, SKP1, SLC25A33, SLC30A9, SMAD2, SMAD4, SMC1A, SMC2, SMC3, SMC4, SNAP23, SNF8, SNPH, SNX1, SNX12,
SNX13, SNX14, SNX2, SNX3, SNX4, SNX5, SPECC1L, SPTBN1, STAG1, STAM, STAMBPL1, STARD10, STARD5, STAT1, STAT3, STEAP3, STK3, STK38L, STK4, STOML2, STX12, STX16, STX17, STX18, STX3,
STX4, STX5, STXBP2, STXBP3, SUGT1, SWAP70, SYK, SYNE2, SYNJ2BP, TADA2A, TAGLN2, TAP1, TAP2, TBC1D4, TEC, TFRC, TJP1, TJP2, TLN1, TLN2, TM9SF1, TMED10, TNFAIP8, TOM1, TP53BP2,
TPM1, TPX2, TRAPPC3, TRAPPC4, TRIM24, TRIM28, TRRAP, TXLNA, TXLNG, UBC, UCHL3, UHRF1, ULK3, UNC93B1, URGCP, USE1, USH1C, USP8, USP9X, VAC14, VAMP3, VAMP7, VAMP8, VAPA, VAPB,
VASP, VAV2, VIPAS39, VPS16, VPS18, VPS25, VPS26A, VPS28, VPS29, VPS33A, VPS33B, VPS35, VPS36, VPS37B, VPS4A, VPS4B, VPS51, VTA1, VTI1A, WASF2, WASHC2A, WASL, XPO4, XPO7, XPOT,
YWHAH, ZFPL1, ZFYVE1, ZW10, ZWILCH, ZWINT

Gene set: DOCK6
dedicator of cytokinesis 6. This gene encodes a member of the dedicator of cytokinesis (DOCK) family of atypical guanine nucleotide exchange factors. Guanine nucleotide exchange factors interact with small GTPases and are components of intracellular signaling networks. The encoded protein is a group C DOCK protein and plays a role in actin cytoskeletal reorganization by activating the Rho GTPases Cdc42 and Rac1. Mutations in this gene are associated with Adams-Oliver syndrome 2. [provided by RefSeq, Dec 2011] (NCBI Entrez Gene Database, 57572)
Link: http://www.ncbi.nlm.nih.gov/gene/57572
